hlh-26 (Helix-loop-helix protein 26) (part 1 of 3)
Caenorhabditis elegans, TF2DNA, genes with a predicted binding site upstream

Predicted targets (7039):
osm-9 clec-184 F56C3.7 C47G2.4 F53B1.2 C39D10.1 cld-9 T23E7.2 irld-32 bath-19 vha-1 srh-244 pals-29 pmk-3 nmad-1 C36B1.13 Y47G6A.31 msrp-3 cyk-7 F43B10.1 stam-1 F16B12.7 comp-1 F32D8.15 npr-27
F29G6.1 hlh-12 let-23 srw-111 ZK1055.7 H02F09.3 let-92 csa-1 cpf-2 W02C12.2 Y97E10AR.1 D2096.7 cnnm-5 lgc-34 Y44A6D.5 srlf-15 txt-7 H02F09.2 del-2 T26E3.8 sdz-13 sir-2.2 Y75B7B.2 noah-2 inx-11
sri-15 unc-87 egl-4 rbx-2 srb-18 dnc-5 coq-5 gly-15 lpd-6 C06E7.4 Y51H7BR.7 F13D12.10 nhr-129 Y25C1A.13 sre-54 R07C12.4 par-4 C46H11.2 clec-240 fask-1 K01A2.3 fbxl-5 R05D3.3 tbb-2 otub-2
hif-1 lst-1 unc-64 clec-263 shk-1 Y39E4B.11 Y71H2AM.1 mett-10 B0294.1 srh-288 nhr-268 EEED8.13 Y25C1A.8 srj-53 gfl-1 C45H4.14 msrp-5 aagr-2 F38H4.6 clec-115 ZK622.4 R11G1.1 C44B12.3 mdh-2 K03H9.1
C35C5.8 mrpl-37 F16G10.2 ssp-35 F43D2.3 clec-249 hlb-1 C30H6.9 R07B1.6 rabi-1 Y61A9LA.1 sfxn-1.5 F42H10.6 srw-22 git-1 C06A1.7 rfgp-1 H06H21.11 mcrs-1 clec-174 Y38C1BA.4 unc-79 C03B1.9 math-16 sri-66
nos-3 T08G5.3 clec-265 F25B3.4 ant-1.3 nspa-9 sri-48 pid-1 Y47D7A.15 F10G7.10 srj-27 rin-1 C39B5.5 cash-1 F11C1.7 Y116A8A.6 fipr-7 F42E11.3 C43F9.11 T09F3.5 T08B2.15 rom-5 polg-1 Y65B4A.7 Y75B8A.28
C28G1.2 C36C5.4 gly-3 C25F9.10 unc-119 C24H12.6 Y59E9AL.36 his-20 lntl-1 cox-14 srx-128 ttr-52 F07H5.10 C10G8.3 F46E10.2 dos-2 F58G1.2 Y41E3.7 srv-6 F33E2.6 srab-24 F07B10.4 paqr-1 R12B2.8 pix-1
str-12 F49H12.7 mrpl-36 ZK218.3 srbc-49 W02B12.12 K07A12.8 sru-29 madf-10 C44B11.1 cyp-37B1 F22E5.13 bus-19 C09H10.9 ttx-3 D1007.4 Y47H9C.8 F56C4.1 cept-2 dph-3 srx-116 Y54G2A.44 C09G4.4 ZK1307.1 F01F1.3
str-94 Y105C5B.17 F16C3.4 nssp-79 T19C3.4 rsp-4 fbxa-57 F54D5.7 C13G3.1 srg-50 W02G9.10 let-413 Y45G12C.16 F53B3.3 str-44 prdm-14 npp-4 pat-12 C26B2.8 lec-8 snrp-40.1 F36D3.8 psme-4 atf-4 nhr-192
fut-4 sri-2 F56A4.4 C09B9.2 srh-270 pqn-8 Y7A5A.9 B0244.15 C05G5.3 ztf-8 K10H10.10 mps-2 apm-1 aqp-11 Y97E10AR.6 C09E7.7 F36H12.5 D2007.3 thn-2 cest-6 clec-133 dnc-4 srz-82 clec-92 fcho-1
C32A9.1 ztf-7 gcy-22 imp-3 alh-8 mrps-30 ceh-18 dhhc-3 gly-8 Y71F9B.13 H37A05.2 sups-1 B0304.2 K05C4.2 F10E9.1 ZC317.6 zif-1 F14E5.2 gcy-12 ZK1248.11 rig-1 swsn-3 rpl-15 ZC581.10 ZK637.15
Y57G11C.1144 M01E5.4 R07C12.2 copa-1 gfat-1 C27A7.5 srh-192 F07G11.2 spin-3 F02D8.1 C11D2.4 clec-219 Y77E11A.12 W09C3.2 sdz-5 Y67A10A.2 C36B7.6 C54F6.16 serp-1.2 F36D1.4 hsp-43 Y80D3A.8 clec-254 K09C4.9 mig-14
C29F7.3 C49F5.5 tre-3 mboa-2 C02F4.4 daf-19 npr-14 T05A12.3 Y54E10BL.1 daf-18 ZK792.4 hlh-6 vha-9 K08E7.5 F54H5.2 toe-2 lin-40 T02D1.8 iglr-3 srj-57 scrm-8 K11D12.6 W10C8.4 C32F10.8 B0250.5
Y59A8B.24 C34B2.4 sma-6 F13B12.7 fbxa-160 C33D9.8 dmsr-11 ttr-12 pas-2 Y53G8AR.8 Y43F8C.11 spp-10 F38B6.3 nspd-2 R102.8 elo-2 irld-23 C26D10.4 hlh-30 Y40H7A.2 slcf-2 ctsa-4.1 rpl-34 B0496.1 C25A1.16
R74.8 algn-8 rpb-3 F25B4.7 F44E5.4 dlst-1 C16D6.1 scvp-1 C30B5.2 F56D6.8 ins-32 sto-1 sup-9 21ur-15405 htas-1 R102.3 ZK512.8 dve-1 vwa-8 F35E8.2 ins-23 gly-10 clec-124 spp-2 ZC376.8
lec-6 srw-7 oac-54 kin-5 srg-2 madd-3 nspd-5 popl-7 set-4 T16G1.7 gcs-1 F45E1.2 fbxa-154 lipl-1 T19D12.6 prp-39 unc-16 vep-2 R04B5.5 rnf-1 mboa-7 bath-43 gst-20 ivns-1 F42H11.1
F20E11.7 F59B1.4 gsp-4 21ur-12313 rad-54.L2 T07D4.5 Y19D10A.16 F56H11.2 vrp-1 M03C11.9 F54H5.5 nhr-100 ztf-6 F55G1.6 21ur-14777 mps-3 sec-12 oac-4 gcl-1 nlp-63 C50C3.5 T09F5.1 srm-1 F25F8.1 erp-44.1
cal-8 msrp-6 T08B2.11 ida-1 R01H10.4 hpa-2 cror-1 T24D8.6 asns-1 lin-61 ZK688.1 paml-1 F09F9.5 idpp-8 sul-1 F25E2.3 Y102A5C.4 K07F5.7 ctl-3 slx-1 cdc-6 W03A5.2 C05B5.12 immt-2 pho-10
Y73F8A.23 sec-6 pyt-1 nlp-46 Y40B10A.9 mup-4 bbs-1 spe-15 srh-27 Y53G8AR.6 haf-9 idpp-16 nep-9 F46F5.12 tre-5 gana-1 bir-1 unc-78 F26D2.16 C55B6.1 C38D4.7 Y39F10A.2 M01A8.1 kin-24 cnc-5
C10A4.4 C31E10.4 F11C1.10 srh-42 nhr-4 srh-120 ZK637.12 grl-23 C49F5.8 jbts-14 C44C10.10 R02D5.8 plk-2 Y54F10BM.20 Y60A3A.25 fbxa-112 mai-2 tsp-7 Y71H2AM.25 wht-4 R13H9.6 ttr-29 Y105C5A.15 frm-2 F58H1.7
gst-16 C12D8.20 pudl-2 mob-2 cyn-5 F55G1.1 T09E11.3 acdh-7 Y43F11A.4 ras-1 tig-2 Y73C8C.4 srd-32 scl-2 sru-9 ilys-5 srg-41 acs-25 lag-1 F59B2.8 cox-7C mtl-2 best-21 epg-6 srj-13
T22F3.10 F35B3.7 Y39G10AR.15 memb-1 ceh-23 C24D10.2 R11.4 ZC504.1 F16G10.6 K04A8.10 sri-63 srh-308 K07A1.20 lron-15 hpo-12 C47A10.16 wrt-10 srz-60 F25E5.16 slc-17.2 K01G5.10 rsr-2 F35D11.4 Y38H6C.13 F35A5.5
xbx-3 abu-1 F55B11.4 spe-4 vang-1 letm-1 F58F9.3 R02E4.2 T05B4.9 BE10.3 msp-81 swan-2 klp-12 srsx-37 col-149 Y75B8A.32 Y52B11A.4 B0310.2 C50F2.5 ndrr-1 C34F11.5 C28D4.10 iscu-1 sec-20 ntl-2.2
F57G9.3 zig-5 F07C4.11 spp-15 grl-4 lim-8 H03E18.2 F08F8.10 Y71A12B.8 zmp-2 srj-32 F42A10.5 swah-1 Y16B4A.2 got-1.2 col-156 srh-261 ngn-1 R05D7.2 abhd-14 fhod-1 Y66A7A.9 nssp-76 clc-15 Y41D4B.17
F49D11.3 F35C5.4 dod-17 R13H4.6 skr-16 sma-3 F32B5.1 smap-1 Y105E8B.11 Y49E10.4 C02F5.2 AH6.3 fbxb-6 piki-1 T01H3.3 dlat-2 nhr-230 grl-27 F58D2.5 F53F1.4 nssp-51 nspb-2 dbd-5 xbx-4 mls-1
F40A3.1 plc-2 C34D10.1 sqv-5 dyb-1 Y54G2A.20 Y32F6A.4 cyp-33D1 F27D9.7 srw-31 K09C4.5 T25E12.16 F48A9.1 F53H2.3 slc-28.1 K02D10.3 Y39A3CR.5 C18A11.6 F48E3.6 klc-1 Y24D9A.7 R08B4.3 nep-8 F52H2.5 frm-7
sds-22 F46A9.2 mpst-7 T05F1.2 Y105E8A.27 M03F8.5 nhr-101 Y105C5A.1270 C18H7.7 Y65B4BL.7 tnt-4 T06E8.2 C16B8.3 nuaf-3 his-9 dhhc-10 ten-1 set-27 asm-1 Y47G6A.5 K10G4.16 C32D5.12 aaim-1 xpo-2 mom-5
rgs-8.1 str-154 nas-30 F56A4.12 lact-6 lips-1 Y79H2A.12 spp-5 Y6G8.5 aex-5 flp-17 sre-41 str-61 F40D4.12 nsph-2 Y47D3A.32 C03H5.4 Y66D12A.10 pdtf-1 srh-22 H39E20.1 rgs-6 F46G10.1 W02D9.6 lag-2
exos-7 trpp-9 C25F9.14 tsp-13 col-153 T28C6.3 ugt-40 21ur-14437 rilp-1 C18E9.5 gcy-2 cyp-35C1 F01G10.5 C17H11.5 acy-2 D1022.9 C29F5.1 clec-248 F45H10.5 srw-103 C18F10.9 gbas-1 cht-4 try-6 srx-54
R04A9.1 B0205.10 flp-8 Y44A6C.2 F54E4.2 T10H4.13 acr-20 cutl-12 suco-1 gex-2 dnj-1 otpl-3 K02F6.8 pqn-76 vab-23 E02C12.6 rpl-31 D2007.2 F54D5.17 F54D8.6 C35C5.10 dlk-1 Y38H6A.1 bra-2 VW02B12L.2
nssp-3 pxl-1 Y37E11AL.4 C08F1.11 F54G2.2 F22D6.9 C33B4.4 C01G6.2 math-49 smp-1 F41B4.3 best-11 maf-1 D2005.1 dhhc-14 exoc-7 C37H5.5 srd-55 F47B7.6 F44E7.4 F56A4.3 B0302.2 pgp-6 cpg-23 F47B8.8
F11A5.15 cus-2 C47E8.3 camt-1 srh-4 F49F1.7 B0025.5 sinh-1 C10A4.2 sel-12 cpna-3 D2063.1 C10A4.9 glb-15 best-18 glb-24 Y18H1A.15 sri-53 pkn-1 ints-13 Y48A6C.8 gst-42 tph-1 zhit-3 W03D8.9
C54G4.3 R04A9.9 srh-131 Y39B6A.18 F59F4.3 gst-14 srg-15 M01G12.6 par-3 srw-113 C32E8.4 clec-113 srz-97 F22B7.3 mrps-28 C49C3.8 ubc-8 alh-2 fkb-6 F49E12.7 T09A5.5 K07C11.8 chpf-1 C44B9.2 mmaa-1
F17H10.1 Y6E2A.4 alg-3 scrm-6 asic-1 C49A9.5 nspg-9 srbc-22 dmd-3 gadr-4 C07D10.1 fip-4 sre-45 idhg-2 C03C11.1 tes-1 T25B9.3 F15E6.10 copb-1 clec-238 B0361.3 ZK1321.4 C42D4.13 C07G1.6 F40A3.4
fut-3 B0252.1 F54C1.1 F46H5.3 ZK813.7 C02G6.3 W08E12.5 com-1 acbp-5 slrp-1 mboa-5 F35F10.5 W02B3.3 Y116A8C.43 Y52D5A.2 madf-11 lido-6 srt-9 F09C6.16 Y51H4A.13 rund-1 srh-145 B0001.2 srw-144 ooc-3
Y51H4A.2 T16G1.6 pigu-1 mrpl-44 T28F3.5 mask-1 nhr-137 sra-4 fbxb-106 Y48G1C.11 F49E10.4 nhr-121 pqn-71 marb-1 D1007.9 abu-7 C50E3.13 ugt-55 str-40 Y65B4BL.6 F14B6.2 Y22D7AL.7 ZC204.14 dhhc-11 ZK1067.4
nspb-8 col-184 inx-20 K09C6.7 npr-37 srz-63 C14A11.2 mrpl-11 unc-27 dhs-9 sax-3 sra-2 F43G6.17 M18.6 tsp-3 col-108 srh-185 Y52B11A.19 Y54G2A.49 hadb-1 nep-26 crtc-1 irld-35 Y39B6A.29 dock-11
glr-5 nex-2 F57A10.2 sfxn-2 ser-2 F37B12.3 acd-4 wago-2 C17B7.9 nas-9 R03H10.6 srh-265 F53H4.3 ZK930.5 Y105E8A.13 F35E8.1 F13E9.13 syx-18 C17F4.3 F35E8.10 vps-20 srz-18 nuaf-7 F46F5.14 pag-3
tkt-1 act-3 tmem-120 dys-1 srh-271 nlp-32 F21H7.5 lmbr-1 glc-1 srw-56 ins-31 mrpl-19 Y43F8C.7 F45D11.14 T19C4.1 twk-5 Y50D4A.1 srlf-17 mltn-9 phy-3 his-38 scl-3 T27E9.2 K09E3.2 unc-122
C06C3.10 F52E10.4 fbxc-23 lipl-7 srlf-5 K12C11.6 C16C8.9 Y53C12A.10 C34E10.9 H06I04.6 C54D10.13 tbx-34 grl-1 pkal-1 ntc-1 F01G10.6 Y53F4B.11 gtnt-24 F35E8.7 F57B1.1 ZC21.8 abu-12 K02B7.3 C09F12.2 F15A4.5
C04F12.7 fbxa-24 sri-38 cyb-3 clec-213 fbxb-36 Y106G6D.1 C39B5.6 F46F5.15 cec-3 set-33 F01D5.5 srg-23 K04G11.3 cht-3 gpd-2 C33D3.5 srz-94 gst-27 Y66D12A.1 btb-18 col-170 srx-67 nhr-180 nhr-179
F35H10.10 Y53G8AM.8 adt-1 clec-246 aagr-4 gab-1 nsph-3.1 Y37D8A.5 sre-33 nhr-16 met-2 C01B7.7 Y39G10AR.32 F15D4.5 mutd-1 rps-16 sek-1 lgc-21 marg-1 Y38F1A.7 pugs-5 fbxb-85 toca-1 F36A4.11 C49C3.7
srv-16 F35H12.6 Y23H5B.7 mob-4 gex-3 ugt-27 W07G4.5 axl-1 F32A7.8 R160.6 K07E3.9 F09B9.5 F22H10.1 irld-21 irld-13 F49E8.6 trm-1 dzpr-1 fbxb-100 C14C11.2 spe-5 sqst-3 C04F6.7 F26F12.2 nmt-1
alh-11 unc-6 R04F11.5 C32E12.4 set-10 F31A3.3 Y22D7AL.6 T16A9.3 tdpt-1 smg-9 ZK484.7 C40A11.2 sru-40 sra-34 tni-4 K08H10.6 F07C3.16 C09F9.1 tofu-4 nas-37 F18H3.1 lgc-11 M03A1.8 F35C11.6 B0250.7
npp-14 F15D3.9 fbxb-74 dscc-1 C56E10.3 M01G12.14 tmem-231 dmsr-15 F36A4.3 F25G6.9 slc-25A10 F35D2.3 srdf-3 gly-2 trpl-3 Y32B12B.2 xrn-1 F27D4.6 C10A4.10 F46G11.2 K02E10.5 nabp-1 asah-2 lron-1 sma-10
rnh-2 F23C8.8 egal-1 klp-17 cyp-33C1 grd-8 lrx-1 aff-1 adsl-1 ZK524.4 ptp-3 ent-7 ssp-9 F35C11.7 ssp-11 F17C8.3 gpx-1 lin-36 srxa-10 hmit-1.1 nssp-23 lit-1 C54E10.10 sdz-31 F29A7.8
clec-70 T19D12.2 M176.4 T28B8.3 mfsd-13.2 M03B6.5 C37C3.9 Y116F11B.11 daf-41 str-254 Y75B8A.13 F56F11.4 ltd-1 ZK1225.1 clec-50 npr-17 F46C5.4 nsf-1 srw-4 noca-2 ztf-11 vars-1 srw-13 str-13 dli-1
col-94 act-4 npp-9 apc-1 ptr-4 ZK354.9 snpc-4 daf-10 C55A1.11 C16E9.2 ile-1 gur-5 pch-2 C35D10.7 T28B11.1 C40H5.2 Y41G9A.5 PDB1.1 F59A3.8 cdc-48.3 Y37E11B.5 msi-1 nhr-44 F28A10.7 mrps-17
lbp-9 C34G6.3 T07F8.4 srx-58 Y39A1A.2 asah-1 fer-1 phf-30 nhr-176 alh-5 ugt-49 F07B10.7 slo-2 F45E1.1 dpy-20 srd-17 pcp-5 amdh-1 ftt-2 srp-5 gld-1 C15A11.2 K10C2.6 str-124 F36G3.2
nlp-101 F18E3.13 ugt-65 coh-4 dhs-13 C30H6.12 C03B1.2 phkb-1 E02A10.3 pqn-24 ZC13.2 F34H10.5 W05F2.8 C09B8.3 F59B2.3 mrpl-23 myo-1 fmo-5 C01G12.3 inos-1 Y38A10A.11 clec-97 F49D11.10 F32D1.11 Y62H9A.11
mac-1 T06C12.11 nspa-2 T06A4.1 F53G12.9 best-25 lurp-1 tbc-8 sdhd-1 mfsd-11 srx-108 K12C11.1 AC8.11 Y82E9BL.5 Y37D8A.4 arrd-16 gsto-2 ints-2 H05L14.1 srx-6 pir-2 gld-2 efhc-1 cest-5.1 W06B4.2
F14B6.3 ttr-36 srh-222 C10C6.7 glam-1 nhr-25 yju-2 decr-1.1 T07F12.4 R05H5.4 srf-2 ska-3 F56C9.3 T16G12.7 clec-221 tcl-2 B0024.15 srh-195 T22B2.3 Y38H6C.18 tufm-2 fbxa-170 rbd-1 lid-1 B0478.3
Y37H2A.18 ufd-3 puf-9 akap-17A col-140 F13H6.4 grd-15 dhs-8 Y71F9AL.9 kin-2 pals-33 epg-9 chs-1 Y51B9A.5 pqn-63 T08D2.2 T28C12.2 nhr-217 K05F1.10 sumv-1 F11E6.9 set-8 let-607 W09C3.1 F38A1.13
atf-2 glna-2 oig-3 F57B1.8 arx-3 ins-27 acr-9 rod-1 Y105C5B.1 W05H12.4 rbm-5 F23C8.11 scl-26 ZK218.5 nssp-2 srv-5 E01G4.5 hrg-4 nlp-69 glr-7 alh-3 clh-6 prhg-1 C48D1.1 F07C3.9
tos-1 srt-40 frk-1 B0545.4 C49G7.6 nrde-2 F27D4.7 F55A3.2 C15B12.3 K08D9.4 R13A1.3 W10C8.5 ceh-33 ephx-1 F54D10.5 T25B9.12 W05B2.7 hum-6 lin-39 ift-20 CE7X_3.2 coh-1 nlp-24 C26E6.12 K07E8.1
smf-2 fbxa-103 clec-26 chmp-7 F36D1.13 C16A11.4 F33D4.4 D2021.4 act-1 cec-7 M01A12.4 Y22D7AR.2 mau-8 F58B4.2 T25B9.5 ZK1248.5 gly-5 Y37F4.5 coq-3 F11F1.1 cdc-14 ksr-1 F14F7.4 clec-117 cct-7
enu-3.5 msp-76 T04B2.7 F36D3.4 E02H4.7 F56A4.6 htp-1 C17G1.2 F43E2.11 bah-2 T22D1.18 cyp-35A3 F36F2.8 cytb-5.1 pak-2 B0280.7 ZK287.4 ptr-15 rsp-5 fbxa-21 asm-3 F12A10.6 ZC13.1 Y37E11B.7 snb-2
Y39B6A.34 AC3.12 ptp-8 dbd-17 F53F4.1 srz-90 str-136 gst-29 sco-1 Y43F8B.25 M01D7.1 ndub-5 ubr-4 T04G9.4 T20D4.10 mrpl-32 ascc-1 srxa-9 C27A7.9 pezo-1 C16D9.8 str-263 rde-4 ucp-4 cfim-2
Y41C4A.7 lgc-46 nhr-94 Y38H8A.1 srh-292 srd-48 nhx-5 Y73B3A.4 C45G9.2 sem-2 C35A5.10 C05B5.17 mks-6 cul-1 selt-1.2 tyms-1 pbo-5 gpch-1 F58B4.5 ctsa-1.2 nhr-157 Y54G2A.28 idpp-12 chil-23 sri-16
hic-1 Y119C1B.3 grh-1 srt-69 suox-1 best-3 tmc-1 R11.3 C31H5.4 cnc-3 ref-2 nlp-16 K02B2.6 F49A5.10 T19C4.5 C03B1.1 hsp-6 Y94H6A.5 nstp-7 C34C12.1 T20B12.3 srw-3 dhp-1 F27B3.5 M162.7
srg-22 spe-21 W02D7.6 ugt-38 F09B12.3 F09C8.1 C31H1.7 Y51H7C.12 srx-32 pat-3 skpt-1 pld-1 sago-1 F58F6.5 F35E8.6 R10E9.3 F26E4.4 hal-3 T28A8.6 sss-1 ints-8 spp-7 his-30 C54C8.3 T20D4.19
ent-2 Y6G8.15 dhs-30 sri-12 C16C8.14 nep-17 ugt-36 C01C4.2 F08G12.11 ZK809.9 sre-12 Y22D7AL.11 spp-9 thum-1 F18A11.3 Y40C5A.4 daf-3 nhr-148 nol-53 fbxa-20 W01C9.1 W01F3.2 kola-4 paqr-2 F34H10.1
F54F11.1 C35B1.2 acr-14 nhr-38 T07D10.1 mam-8 srt-2 haf-3 C25F9.15 Y62F5A.9 grl-9 C53B4.2 F48C1.6 W04G3.13 sri-60 bop-1 F40F4.7 F38E9.1 tres-1 F58F12.2 irld-66 ints-1 C14B9.2 Y51H4A.21 grl-18
cutl-26 F13D12.3 srh-170 Y57E12B.4 F30A10.14 Y17G7B.18 urm-1 fitm-2 F09C6.13 F47F2.2 F37A4.4 srw-102 irx-1 F17E9.4 fbxb-69 F28E10.4 math-9 mrpl-28 C52E2.4 zipt-9 T23B3.6 ubh-3 inx-13 osp-1 F53F4.11
F35F10.1 H12I13.2 Y48G1BM.9 T19H5.4 rtkn-1 best-23 F59E12.6 T22F3.8 nssp-22 col-97 T15D6.8 F07F6.2 Y75B12A.2 snrp-40.2 bath-20 bath-44 T12B5.14 msp-57 phat-6 H12I13.6 gegf-1 K01A2.6 sma-1 E02C12.12 gop-1
C30B5.6 alh-9 R05G9.3 sra-3 F37H8.7 B0281.1 osm-3 tbx-9 srh-69 T13C5.9 C12D8.13 cpb-2 srbc-43 spi-3 nfi-1 rnp-6 Y6D1A.2 K02A6.3 F09E5.7 Y46G5A.34 idpp-11 pot-1 mig-22 F16A11.1 C45H4.13
K07H8.9 txdc-9 H32K16.2 srh-212 pals-37 txt-2 W04A8.5 E03H12.7 C05D11.1 rpac-19 str-122 C04A2.15 C17H12.6 nstp-5 lsm-8 srt-59 Y57G11C.20 tag-68 F35C12.3 fmo-2 C05C10.5 K04H4.5 F42C5.5 srh-206 best-2
tag-281 scm-1 F46F3.3 srd-21 R04B3.1 str-223 trp-4 F09B9.4 K05F1.8 F37A8.2 mdt-29 M28.4 C34C12.2 C54H2.4 R03G8.6 C27C12.4 glb-27 T05H4.3 srd-53 maoc-1 F58F12.3 Y94H6A.7 acdh-3 srw-76 gpla-1
C05D10.4 C01G12.16 R12C12.4 Y4C6A.4 F44D12.2 srd-70 Y73F8A.14 tag-290 F34D10.4 tufm-1 ZK669.5 fbxb-52 Y48G9A.9 C53D5.1 str-144 ZK512.4 tceb-3 str-60 C05A9.2 pll-1 srv-32 fbxb-77 W01D2.6 R10D12.1 fbxa-138
Y39F10C.3 srbc-3 mei-1 tomm-70 fbxb-65 C18B2.3 clec-212 cutl-5 cyn-8 fbxa-169 F39F10.3 hsp-16.49 F46C5.7 sgca-1 F26A10.2 clec-262 C04E12.2 ugt-11 xrn-2 arl-3 eppl-1 T10H10.2 pei-1 cdc-25.2 nex-1
H14E04.3 VC5.2 C36B7.8 micu-3 C27B7.7 rsu-1 nhr-262 C17D12.5 F33E2.10 srh-98 thn-5 Y39E4B.6 syg-1 F55H2.8 bli-5 ptc-2 F10C1.9 dbr-1 C08F8.6 ced-1 orc-5 rpn-10 cox-5A F35B3.1 gbb-2
nssp-84 F23D12.7 tofu-7 C15B12.4 lron-12 srw-75 R01H2.1 Y46H3A.5 zig-6 amx-2 K10D11.6 Y45F10B.8 clec-95 clk-1 taf-6.1 F48E8.8 sro-1 T05B9.2 lpr-5 dpff-1 unc-22 gst-15 ccdc-149 C02H6.3 C38C5.1
gob-1 flp-32 srr-1 tmem-135 csc-1 F20D6.12 F44D12.8 fbxa-45 nep-24 T04C9.3 copz-1 gcy-35 hosl-1 tsen-2 W10G11.4 slc-5A12 F32H2.12 F46F5.11 F49E12.8 ddl-2 srt-56 T13A10.1 nol-14 copg-1 C52E2.5
srw-41 B0416.2 mdt-9 srh-258 ZK809.8 bckd-1A mrck-1 pqe-1 phat-4 hrg-5 srz-11 T08G5.15 F13G3.12 sulp-7 F19B10.2 F36A4.1 ceh-49 R12C12.9 Y105C5A.22 parg-1 str-248 T26C11.4 C25H3.3 cln-3.2 spe-36
cpg-22 F23B2.10 unc-84 C06C6.9 orai-1 scrm-3 his-3 mnm-2 R01H2.4 dcap-1 clec-111 C05E4.12 K02F6.4 C06E1.7 gtnt-4 C04C3.6 scl-25 K09F6.10 ceeh-2 F22B7.9 F52G3.1 mvb-12 Y37E11AL.3 W09G12.8 F28F9.3
ribo-1 fbxa-219 mrps-35 F33H12.1 D2096.6 enu-3.6 F21C10.10 fig-1 C34C6.3 fbxb-55 frpr-21 comt-1 M03E7.3 F14H12.7 ins-18 C46F2.1 mtcu-1 rad-50 nhr-193 W01A11.7 Y37E11AM.2 oma-1 egl-36 F09C11.1 C45G9.11
psf-2 srj-19 pycr-1 srz-62 R10E8.6 ZK970.8 C50F2.4 T24E12.2 clik-1 nssp-37 thoc-1 C56C10.9 Y53F4B.51 sfxn-1.1 AC8.4 T11G6.7 osm-10 tyr-5 C44C1.1 ZK930.7 spig-18 pzls-1 F16F9.3 pcf-11 F31E3.2
did-2 tlf-1 Y53G8B.1 AH9.1 fbxa-92 sars-2 Y48G10A.6 comt-5 lido-16 Y73C8C.10 ceh-34 F08G12.5 C44F1.1 F16H6.8 fbxa-22 Y52D5A.1 nuo-5 Y54F10AM.11 Y59C2A.3 gly-21 mxt-1 Y57A10C.1 bmk-1 F59B1.8 srw-132
mps-1 nhr-1 srsx-25 nmrk-1 fubl-1 unc-47 ttr-26 C15H9.2 arp-11 Y92H12BM.1 T20B12.7 dmsr-13 clh-2 C16C2.4 asps-1 C50F2.2 K09F6.4 taf-11.3 T28C12.6 ZC487.1 F11F1.8 rml-1 F14D2.14 ZK686.5 C47E8.1
C36F7.5 W03D8.10 F36A4.4 srj-25 K01C8.2 C50F4.6 F32B5.7 rga-5 irld-12 C47G2.3 H28G03.3 irld-63 test-1 K03D7.8 his-40 nrfl-1 F35G2.3 natc-3 lhpp-1 Y49G5A.1 txdc-12.1 21ur-14916 nlp-76 sec-23 htp-3
rbm-3.2 clec-206 R07G3.7 srt-20 K02E11.6 sru-39 C42D4.18 msd-2 scrm-1 paf-2 C35A5.11 Y51A2B.5 ZC15.3 gst-28 lst-5 Y25C1A.6 C08G5.1 Y54G2A.18 msp-77 oaz-1 lgl-1 srh-266 rha-2 sri-31 Y71F9AL.10
F49E2.2 W02D9.7 C28G1.10 clec-96 epg-5 tbx-38 ZK154.4 srh-75 T21E8.5 lgg-1 Y32G9A.2 pigm-1 tra-4 bre-3 F01D5.10 F49F1.5 irld-62 F10C2.7 T26H8.4 Y34D9A.3 dsb-3 unc-49 Y6B3B.1 srdh-1 rad-8
T18D3.9 T27E9.6 gly-6 rps-11 M03F4.6 K07E12.2 ced-8 Y76A2B.4 srh-231 ath-1 T22B7.7 F26D2.13 ZK616.5 cky-1 crn-2 pals-7 srh-213 C46E10.3 Y54E5A.8 nlp-22 ttb-1 sri-9 C10E2.1 sssh-1 srt-54
srz-76 rad-51 strl-1 cyp-35B2 str-264 hsd-3 phf-31 srv-7 pas-5 magu-1 F55E10.2 twk-25 msra-1 sri-67 klf-2 C02B8.3 coq-8 F42A10.6 mlk-1 inft-2 T27E7.4 znf-622 F17E9.3 Y57A10B.7 F47B7.5
F23F1.2 Y57E12AL.2 gst-26 T20B6.2 rps-23 asp-13 idhg-1 H04J21.1 R03G8.1 mrps-31 Y49F6B.9 Y51H4A.1 B0546.4 math-50 F22E5.20 gld-3 gpa-4 F15H10.7 zfp-3 ttr-35 ins-7 T02H6.3 clec-64 R07B7.2 grl-6
clec-123 H20J04.9 nlp-3 Y54E2A.9 kin-19 npr-45 acly-2 Y39B6A.3 rps-3 R05D7.3 F18E3.11 C44B12.9 rpc-11 smg-7 srp-6 nhr-199 F58A6.9 spp-18 C31G12.4 C33A11.2 F22B5.5 Y76B12C.9 flp-18 F07D3.3 acr-24
Y24D9A.6 F40G9.15 C05C9.2 gop-2 cah-2 egrh-1 E02H9.3 F31F7.3 lrpc-1 srsx-33 F46F5.16 ztf-1 cls-3 F36D4.4 srz-25 T20D4.9 rpl-42 nhr-175 F02H6.2 clec-53 F52H2.15 C30F12.3 tag-353 C08F11.10 K12H4.5
Y67D8B.2 T19A5.3 F52E10.2 K02E10.6 ptr-19 fbxa-145 F52G3.5 srlf-29 T20G5.8 ZK973.8 Y67D8C.1 gsnl-1 F56C11.3 arc-1 fbxb-45 atgp-2 cil-7 sgcb-1 abt-2 dbd-16 tbb-4 H03A11.2 C30G7.3 tbcd-1 F35D11.1
T28A11.16 C35A5.6 inx-5 Y37F4.6 trx-5 scpl-4 R10F2.4 mev-1 pab-2 nuo-1 vps-13D str-267 usp-50 col-151 K03H6.5 frm-3 bnc-1 F07F6.1 pgm-1 F38B6.6 trx-1 Y73B3A.9 C37H5.14 Y51A2B.6 F45D11.16
lgc-16 ttr-42 pph-4.1 osg-1 atz-1 F16G10.1 T09A5.15 acr-23 prkl-1 gpd-3 pcyt-2.1 nas-13 mes-2 T21E3.2 jnk-1 mltn-8 tag-131 lips-16 efhd-1 eif-2Bbeta unc-83 sql-1 D1054.19 psa-3 C10A4.13
C43F9.5 F59A6.4 Y105C5A.9 clpf-1 col-120 F44F1.6 F33E2.4 srd-4 F40E3.3 F43H9.4 C52E4.12 F11D11.6 subs-4 clec-137 kvs-2 tsp-17 W03F9.11 F59D12.3 pqn-74 nse-4 atg-9 cuti-1 msp-74 ZK1251.3 cdc-48.1
unc-93 T22C1.11 srg-55 ipla-7 dhs-27 daf-36 F46C3.6 Y105E8B.9 T23F4.2 wdr-5.1 sft-1 nsy-7 imp-2 C05A2.4 plp-1 sws-1 dgn-3 R09B5.11 R12G8.1 W01A8.8 nhr-55 K11H12.1 F54B11.8 gcy-4 R07E5.15
lsy-2 F22B8.3 ZK783.7 arf-5 acdh-11 21ur-181 Y26E6A.3 F54C4.4 F10C1.8 F13A2.5 fbxa-134 F16H6.9 R09H10.6 Y105E8A.21 T09B9.3 srz-29 Y67A6A.1 K03D3.5 rsp-6 abts-4 abu-13 gst-23 srxa-14 rpl-27 ddx-46
T02E1.7 sas-7 ZK721.3 ZK813.6 T22G5.1 tppp-1 C48B6.4 srh-97 Y39A3A.2 Y22D7AR.12 F39D8.3 ogr-2 F20D6.5 T26C12.1 ufm-1 sre-16 M195.4 C24B9.3 nhr-154 ram-2 T03G11.9 Y40B10A.5 B0393.8 hum-4 Y40B10B.1
